Organism: Homo sapiens
Source: Probes & Drugs

Targets (8):
- HSF1 (heat shock transcription factor 1): cellular pActivity 6.01
- KMT2A (lysine methyltransferase 2A): biochemical pActivity 4.5
- MAPT (microtubule associated protein tau): biochemical pActivity 5.55
- MEN1 (menin 1): biochemical pActivity 4.5
- NPC1 (NPC intracellular cholesterol transporter 1): biochemical pActivity 5.5
- POLB (DNA polymerase beta): biochemical pActivity 4.05
- RAB9A (RAB9A, member RAS oncogene family): biochemical pActivity 6.1
- RORC (RAR related orphan receptor C): biochemical pActivity 5.95

Compound: NSC305329
